copper ion homeostasis (GO:0055070)
Homo sapiens, miEAA, GO Annotations indirect mature

microRNAs (262):
hsa-miR-541-5p hsa-miR-181b-5p hsa-miR-5692a hsa-miR-93-5p hsa-miR-5011-5p hsa-miR-8085 hsa-miR-548d-5p hsa-miR-6511a-5p hsa-miR-6849-3p hsa-miR-6780a-5p hsa-miR-548o-5p hsa-miR-3609 hsa-miR-584-5p hsa-miR-766-3p hsa-miR-129-5p hsa-miR-200c-3p hsa-miR-526b-3p hsa-miR-4284 hsa-miR-3652 hsa-miR-5579-5p hsa-miR-3666 hsa-miR-616-3p hsa-miR-297 hsa-miR-6818-3p hsa-miR-6731-5p
hsa-miR-6501-5p hsa-miR-4782-3p hsa-miR-6088 hsa-miR-143-3p hsa-miR-3140-3p hsa-miR-6739-3p hsa-miR-548l hsa-miR-6858-3p hsa-miR-6736-5p hsa-miR-4517 hsa-miR-466 hsa-miR-223-5p hsa-miR-34a-3p hsa-miR-548aq-5p hsa-miR-3189-3p hsa-miR-548ay-5p hsa-miR-15b-3p hsa-miR-483-3p hsa-miR-548c-5p hsa-miR-4264 hsa-miR-6867-5p hsa-miR-6888-5p hsa-miR-26a-1-3p hsa-miR-4421 hsa-miR-4709-5p
hsa-miR-6788-5p hsa-miR-429 hsa-miR-215-5p hsa-miR-34c-3p hsa-miR-548y hsa-miR-7977 hsa-miR-508-5p hsa-miR-889-3p hsa-miR-6843-3p hsa-miR-10a-5p hsa-miR-4803 hsa-miR-1305 hsa-miR-412-3p hsa-miR-106a-3p hsa-miR-148b-3p hsa-miR-548h-5p hsa-miR-493-5p hsa-miR-4676-5p hsa-miR-4793-3p hsa-miR-375-3p hsa-miR-4684-5p hsa-miR-7156-5p hsa-miR-320a-3p hsa-miR-4797-3p hsa-miR-4272
hsa-miR-19b-3p hsa-miR-6808-5p hsa-miR-1258 hsa-miR-103a-2-5p hsa-miR-20a-5p hsa-miR-106a-5p hsa-miR-4662a-5p hsa-miR-7-2-3p hsa-miR-6749-3p hsa-miR-3124-3p hsa-miR-593-3p hsa-miR-1292-3p hsa-miR-6895-3p hsa-miR-6720-5p hsa-miR-548w hsa-miR-4762-5p hsa-miR-3913-5p hsa-miR-212-5p hsa-miR-4796-3p hsa-miR-1257 hsa-miR-3680-3p hsa-miR-519d-3p hsa-miR-92a-3p hsa-miR-548ak hsa-miR-30b-3p
hsa-miR-3689c hsa-miR-7-1-3p hsa-miR-3529-3p hsa-miR-4770 hsa-miR-548j-5p hsa-miR-378a-5p hsa-miR-504-3p hsa-miR-150-5p hsa-miR-4423-3p hsa-miR-1273h-5p hsa-miR-92b-3p hsa-miR-4501 hsa-miR-4302 hsa-miR-6512-3p hsa-miR-4701-3p hsa-miR-509-3p hsa-miR-19a-3p hsa-miR-33a-5p hsa-miR-507 hsa-miR-7844-5p hsa-miR-660-3p hsa-miR-6509-3p hsa-miR-5193 hsa-miR-3924 hsa-miR-7-5p
hsa-miR-6733-3p hsa-miR-106b-5p hsa-miR-3668 hsa-miR-6821-3p hsa-miR-124-5p hsa-miR-449c-5p hsa-miR-29a-5p hsa-miR-5583-3p hsa-miR-3135b hsa-miR-5197-5p hsa-miR-661 hsa-miR-4670-3p hsa-miR-6848-3p hsa-miR-640 hsa-miR-2355-5p hsa-miR-548ap-5p hsa-miR-4295 hsa-miR-3122 hsa-miR-6073 hsa-miR-9-5p hsa-miR-575 hsa-miR-940 hsa-miR-5580-3p hsa-miR-383-3p hsa-miR-6732-3p
hsa-miR-4729 hsa-miR-1193 hsa-miR-153-5p hsa-miR-4273 hsa-miR-3679-3p hsa-miR-564 hsa-miR-30c-2-3p hsa-miR-5688 hsa-miR-1976 hsa-miR-450a-1-3p hsa-miR-10b-5p hsa-miR-4643 hsa-miR-302f hsa-miR-34b-3p hsa-miR-548i hsa-miR-32-5p hsa-miR-744-3p hsa-miR-511-3p hsa-miR-3689b-3p hsa-miR-548k hsa-miR-548ad-5p hsa-miR-7852-3p hsa-miR-548as-5p hsa-miR-548ae-5p hsa-miR-454-3p
hsa-miR-7151-3p hsa-miR-3689a-3p hsa-miR-34b-5p hsa-miR-190a-3p hsa-miR-559 hsa-miR-548au-5p hsa-miR-101-3p hsa-miR-20b-5p hsa-miR-3065-5p hsa-miR-548a-5p hsa-miR-505-3p hsa-miR-4266 hsa-miR-23a-3p hsa-miR-567 hsa-miR-6807-5p hsa-miR-548am-5p hsa-miR-1262 hsa-miR-451b hsa-miR-3164 hsa-miR-421 hsa-miR-6893-5p hsa-miR-548bb-5p hsa-miR-34a-5p hsa-miR-5696 hsa-miR-3159
hsa-miR-130b-3p hsa-miR-548b-5p hsa-miR-2392 hsa-miR-6513-5p hsa-miR-17-5p hsa-miR-1910-3p hsa-miR-4677-5p hsa-miR-3606-5p hsa-miR-4691-5p hsa-miR-4438 hsa-miR-301a-3p hsa-miR-2682-5p hsa-miR-557 hsa-miR-181a-2-3p hsa-miR-183-5p hsa-miR-887-5p hsa-miR-6747-3p hsa-miR-6779-5p hsa-miR-335-5p hsa-miR-301b-3p hsa-miR-24-3p hsa-miR-7159-5p hsa-miR-6878-5p hsa-miR-4289 hsa-miR-6742-3p
hsa-miR-548ah-5p hsa-miR-450b-5p hsa-miR-205-3p hsa-miR-548av-5p hsa-miR-6820-3p hsa-miR-130a-3p hsa-miR-4430 hsa-miR-150-3p hsa-miR-6507-5p hsa-miR-302a-5p hsa-miR-548ar-5p hsa-miR-935 hsa-miR-6790-3p hsa-miR-122-5p hsa-miR-200b-3p hsa-miR-548at-5p hsa-miR-1322 hsa-miR-6821-5p hsa-miR-6792-3p hsa-miR-1277-5p hsa-miR-495-3p hsa-miR-6776-5p hsa-miR-181a-5p hsa-miR-33b-5p hsa-miR-8054
hsa-miR-548ab hsa-miR-96-5p hsa-miR-1272 hsa-miR-125b-5p hsa-miR-142-3p hsa-let-7e-5p hsa-miR-30c-1-3p hsa-miR-192-5p hsa-miR-5699-3p hsa-miR-186-3p hsa-miR-4789-3p hsa-miR-186-5p
